Organism: Homo sapiens
Source: Human Protein Atlas

Genes (565):
- AC004556.3: (cell type enhanced, 58.0 nCPM)
- ACOT1: (cell type enhanced, 21.5 nCPM)
- ACTA2: (group enriched, 4004.9 nCPM)
- ACTBL2: (cell type enhanced, 2.6 nCPM)
- ACTG2: (group enriched, 2393.0 nCPM)
- ACTN1 (actinin alpha 1): (cell type enhanced, 964.6 nCPM)
- ADAMTS18: (cell type enhanced, 126.8 nCPM)
- ADAMTS5: (cell type enhanced, 164.5 nCPM)
- ADGRD2: (cell type enhanced, 55.2 nCPM)
- ADGRG6: (cell type enhanced, 299.7 nCPM)
- ADGRG7: (cell type enhanced, 34.8 nCPM)
- ADGRL1 (adhesion G protein-coupled receptor L1): (cell type enhanced, 23.1 nCPM)
- ADH1C: (cell type enhanced, 116.0 nCPM)
- AFAP1L2: (cell type enhanced, 265.1 nCPM)
- AHCY: (cell type enhanced, 103.8 nCPM)
- AICDA: (cell type enhanced, 3.9 nCPM)
- AJUBA: (cell type enhanced, 11.5 nCPM)
- ALDH1B1: (cell type enhanced, 123.8 nCPM)
- ALG1L2: (cell type enhanced, 23.1 nCPM)
- ALOX12B: (cell type enriched, 69.2 nCPM)
- ALOX5: (group enriched, 322.8 nCPM)
- AMIGO2: (cell type enhanced, 108.5 nCPM)
- AMY1A: (group enriched, 4.8 nCPM)
- ANKRD65 (ankyrin repeat domain 65): (cell type enhanced, 83.5 nCPM)
- ANO1: (cell type enhanced, 243.7 nCPM)
- ANO7: (cell type enhanced, 69.2 nCPM)
- ANO9: (cell type enhanced, 65.7 nCPM)
- ANOS1: (cell type enhanced, 206.4 nCPM)
- ANXA13: (cell type enhanced, 484.2 nCPM)
- AP1G2: (cell type enhanced, 184.5 nCPM)
- APLN: (cell type enhanced, 12.1 nCPM)
- ARHGAP4: (cell type enhanced, 92.2 nCPM)
- ARHGEF16: (cell type enhanced, 103.8 nCPM)
- ARHGEF38: (cell type enhanced, 507.2 nCPM)
- ARHGEF5: (cell type enhanced, 11.5 nCPM)
- ARMC7: (cell type enhanced, 65.7 nCPM)
- ARSL: (cell type enhanced, 77.3 nCPM)
- ASCL1: (cell type enhanced, 64.8 nCPM)
- ATG9A: (cell type enhanced, 46.1 nCPM)
- ATP2A3: (cell type enhanced, 726.3 nCPM)
- AVIL: (cell type enriched, 611.0 nCPM)
- AWAT1 (acyl-CoA wax alcohol acyltransferase 1): (cell type enhanced, 7.2 nCPM)
- AWAT2: (group enriched, 4.8 nCPM)
- B4GALNT4: (group enriched, 196.0 nCPM)
- BCAM: (cell type enhanced, 471.9 nCPM)
- BEND5: (cell type enhanced, 45.6 nCPM)
- BIK: (cell type enhanced, 472.7 nCPM)
- BMF: (cell type enhanced, 34.6 nCPM)
- BMX: (cell type enriched, 1037.5 nCPM)
- BNIP5: (cell type enhanced, 242.1 nCPM)
- BRME1: (cell type enhanced, 11.5 nCPM)
- BTNL3: (cell type enhanced, 42.5 nCPM)
- C10orf95: (cell type enhanced, 46.1 nCPM)
- C20orf204: (cell type enhanced, 11.5 nCPM)
- C2CD4D: (cell type enhanced, 23.1 nCPM)
- C2orf15: (cell type enhanced, 3.9 nCPM)
- C5orf46: (group enriched, 174.8 nCPM)
- C5orf63: (cell type enhanced, 69.2 nCPM)
- C9orf57: (group enriched, 11.5 nCPM)
- CA6: (cell type enhanced, 1427.8 nCPM)
- CA7: (group enriched, 311.3 nCPM)
- CAPN11: (group enriched, 31.0 nCPM)
- CASP5: (cell type enhanced, 19.3 nCPM)
- CC2D1A: (cell type enhanced, 57.6 nCPM)
- CCDC14: (cell type enhanced, 403.5 nCPM)
- CCDC194: (cell type enhanced, 12.0 nCPM)
- CCDC28B: (cell type enhanced, 103.8 nCPM)
- CCDC3: (cell type enhanced, 367.2 nCPM)
- CCDC8: (cell type enhanced, 48.2 nCPM)
- CCDC88B: (cell type enhanced, 103.8 nCPM)
- CCL15: (cell type enhanced, 3.9 nCPM)
- CCL19: (cell type enhanced, 79.2 nCPM)
- CCL24: (cell type enhanced, 154.7 nCPM)
- CCL25: (group enriched, 874.0 nCPM)
- CCM2L: (group enriched, 34.6 nCPM)
- CCNP (cyclin P): (cell type enhanced, 23.1 nCPM)
- CCSER1 (coiled-coil serine rich protein 1): (cell type enhanced, 4438.3 nCPM)
- CD300LF: (group enriched, 172.9 nCPM)
- CDCA7: (cell type enhanced, 170.2 nCPM)
- CDH17: (cell type enhanced, 219.0 nCPM)
- CDH3: (cell type enhanced, 319.8 nCPM)
- CDHR5: (group enriched, 34.6 nCPM)
- CDX1 (caudal type homeobox 1): (cell type enhanced, 166.3 nCPM)
- CDX2: (cell type enhanced, 150.8 nCPM)
- CEACAM16: (cell type enhanced, 3.9 nCPM)
- CEACAM19: (cell type enhanced, 57.6 nCPM)
- CHAT: (cell type enriched, 403.5 nCPM)
- CHD9NB (CHD9 neighbor): (group enriched, 161.4 nCPM)
- CHDH (choline dehydrogenase): (cell type enhanced, 138.3 nCPM)
- CHN2: (cell type enhanced, 1302.7 nCPM)
- CHRM3: (cell type enhanced, 1305.7 nCPM)
- CLDN15 (claudin 15): (cell type enhanced, 177.9 nCPM)
- CLEC17A: (group enriched, 69.2 nCPM)
- CLN6: (cell type enhanced, 12.0 nCPM)
- CLRN3: (cell type enhanced, 196.0 nCPM)
- CNN1: (cell type enhanced, 837.0 nCPM)
- CNOT3: (cell type enhanced, 34.6 nCPM)
- COL17A1: (cell type enhanced, 265.2 nCPM)
- COL27A1: (cell type enhanced, 449.6 nCPM)
- COL2A1: (cell type enhanced, 34.6 nCPM)
- COL8A2 (collagen type VIII alpha 2 chain): (cell type enhanced, 37.9 nCPM)
- COMMD7: (cell type enhanced, 11.5 nCPM)
- CORO2B: (cell type enhanced, 172.9 nCPM)
- CRIPTO: (cell type enhanced, 9.6 nCPM)
- CSRNP2: (cell type enhanced, 138.3 nCPM)
- CSRP1: (cell type enhanced, 2138.1 nCPM)
- CTSV: (cell type enhanced, 650.5 nCPM)
- CXCL14: (cell type enhanced, 3978.2 nCPM)
- CYB5R5: (cell type enhanced, 11.5 nCPM)
- CYP4F8: (cell type enhanced, 2.4 nCPM)
- CYP4Z1: (cell type enhanced, 37.0 nCPM)
- CYYR1: (cell type enhanced, 129.6 nCPM)
- DCLK2: (cell type enhanced, 426.5 nCPM)
- DCST1 (DC-STAMP domain containing 1): (group enriched, 15.5 nCPM)
- DCST2: (cell type enhanced, 19.3 nCPM)
- DCUN1D3: (cell type enhanced, 3.9 nCPM)
- DDX47: (cell type enhanced, 15.5 nCPM)
- DECR2: (cell type enhanced, 11.5 nCPM)
- DEFA5: (cell type enriched, 84212.6 nCPM)
- DEFA6: (cell type enriched, 45828.7 nCPM)
- DEPDC7: (cell type enhanced, 57.6 nCPM)
- DISP2: (cell type enhanced, 38.7 nCPM)
- DISP3: (group enriched, 23.1 nCPM)
- DKK2: (cell type enhanced, 69.6 nCPM)
- DLK2: (group enriched, 80.1 nCPM)
- DLL4: (group enriched, 69.2 nCPM)
- DLX1: (cell type enhanced, 11.5 nCPM)
- DLX2: (cell type enhanced, 11.5 nCPM)
- DNASE2B: (group enriched, 52.3 nCPM)
- DPYS: (group enriched, 559.3 nCPM)
- DPYSL3: (cell type enhanced, 564.9 nCPM)
- DQX1 (DEAQ-box RNA dependent ATPase 1): (cell type enhanced, 23.1 nCPM)
- DSG4: (cell type enhanced, 7.7 nCPM)
- DST: (cell type enhanced, 2557.5 nCPM)
- DUSP6: (cell type enhanced, 350.4 nCPM)
- ECRG4 (ECRG4 augurin precursor): (group enriched, 885.2 nCPM)
- EDC4: (cell type enhanced, 11.5 nCPM)
- EEF1G: (cell type enhanced, 58.0 nCPM)
- EFNA2: (cell type enhanced, 49.1 nCPM)
- EFNA4-EFNA3: (cell type enhanced, 3.9 nCPM)
- EIF3CL: (cell type enhanced, 7.2 nCPM)
- ELAC1: (cell type enhanced, 2.4 nCPM)
- ELAPOR1: (cell type enhanced, 506.6 nCPM)
- EMCN: (cell type enhanced, 172.9 nCPM)
- ENOX1: (cell type enhanced, 420.0 nCPM)
- ENSG00000255432: (cell type enhanced, 7.7 nCPM)
- ENSG00000257767: (cell type enhanced, 11.5 nCPM)
- ENSG00000258311: (cell type enhanced, 3.9 nCPM)
- ENSG00000261832: (cell type enhanced, 11.5 nCPM)
- ENSG00000266953: (cell type enhanced, 7.7 nCPM)
- ENSG00000268465: (cell type enhanced, 7.7 nCPM)
- ENSG00000268643: (cell type enhanced, 10.3 nCPM)
- ENSG00000271810: (cell type enhanced, 1.7 nCPM)
- ENSG00000273047: (cell type enhanced, 11.5 nCPM)
- ENSG00000280778: (cell type enhanced, 2.4 nCPM)
- ENSG00000283809: (cell type enhanced, 2.4 nCPM)
- ENSG00000284776: (cell type enhanced, 11.5 nCPM)
- ENSG00000285625: (cell type enhanced, 3.9 nCPM)
- ENSG00000288637: (cell type enhanced, 23.1 nCPM)
- EPCAM: (cell type enhanced, 1256.9 nCPM)
- EPHB2 (EPH receptor B2): (cell type enhanced, 425.4 nCPM)
- EPHB3: (cell type enhanced, 92.8 nCPM)
- EPM2A: (cell type enhanced, 760.9 nCPM)
- EPS8L3: (cell type enhanced, 149.9 nCPM)
- ERAS: (cell type enhanced, 3.9 nCPM)
- ERFL: (cell type enhanced, 7.2 nCPM)
- ETV4 (ETS variant transcription factor 4): (cell type enhanced, 69.2 nCPM)
- ETV7: (cell type enhanced, 34.6 nCPM)
- EXOC3L4: (cell type enhanced, 46.1 nCPM)
- EYA1: (cell type enhanced, 1041.7 nCPM)
- FAM107A: (cell type enhanced, 192.0 nCPM)
- FAM43B: (cell type enhanced, 11.5 nCPM)
- FASTKD5: (group enriched, 3.9 nCPM)
- FBXO2: (cell type enhanced, 266.9 nCPM)
- FBXO32: (cell type enhanced, 947.2 nCPM)
- FCAMR: (group enriched, 3.9 nCPM)
- FES: (cell type enhanced, 103.8 nCPM)
- FGF18: (cell type enhanced, 41.3 nCPM)
- FGF8: (cell type enhanced, 1.7 nCPM)
- FGFR4: (cell type enhanced, 149.9 nCPM)
- FJX1: (cell type enhanced, 31.9 nCPM)
- FLG2 (filaggrin 2): (cell type enhanced, 7.2 nCPM)
- FOXA3: (cell type enhanced, 73.5 nCPM)
- FOXD2: (cell type enhanced, 46.1 nCPM)
- FOXI3: (cell type enhanced, 2.6 nCPM)
- FST: (cell type enhanced, 101.6 nCPM)
- FURIN: (cell type enhanced, 276.7 nCPM)
- FYB1: (cell type enhanced, 1798.4 nCPM)
- FZD9: (cell type enhanced, 19.3 nCPM)
- GALNT15: (cell type enhanced, 165.6 nCPM)
- GAS1: (cell type enhanced, 122.4 nCPM)
- GATA5: (cell type enhanced, 19.3 nCPM)
- GFI1: (cell type enhanced, 23.2 nCPM)
- GLP1R: (cell type enhanced, 46.1 nCPM)
- GLT8D2: (cell type enhanced, 77.5 nCPM)
- GLYATL2: (cell type enhanced, 42.2 nCPM)
- GNG13: (group enriched, 265.1 nCPM)
- GOLGA8H: (cell type enhanced, 2.4 nCPM)
- GPER1 (G protein-coupled estrogen receptor 1): (cell type enhanced, 34.6 nCPM)
- GPHRA: (cell type enhanced, 172.9 nCPM)
- GPHRB: (cell type enhanced, 184.5 nCPM)
- GPR176: (cell type enhanced, 79.5 nCPM)
- GPR3: (cell type enhanced, 7.7 nCPM)
- GPR35: (cell type enhanced, 57.6 nCPM)
- GPR55: (group enriched, 46.1 nCPM)
- GPRIN2: (cell type enhanced, 27.1 nCPM)
- GREP1: (cell type enriched, 28.8 nCPM)
- GRID2IP (Grid2 interacting protein): (cell type enhanced, 46.1 nCPM)
- GRIN2B: (cell type enhanced, 184.5 nCPM)
- GRK5: (cell type enhanced, 726.3 nCPM)
- GRP: (cell type enhanced, 8.6 nCPM)
- GSDMA: (cell type enhanced, 11.6 nCPM)
- GTF2H4: (group enriched, 11.5 nCPM)
- H2BC10: (cell type enhanced, 11.5 nCPM)
- H2BC12: (cell type enhanced, 57.6 nCPM)
- H2BC14: (group enriched, 11.5 nCPM)
- H2BC7: (cell type enhanced, 34.6 nCPM)
- H2BC8: (cell type enhanced, 57.6 nCPM)
- H3C1: (cell type enriched, 69.2 nCPM)
- H3C11: (group enriched, 34.6 nCPM)
- H3C13: (cell type enhanced, 11.5 nCPM)
- H3C3 (H3 clustered histone 3): (cell type enhanced, 23.1 nCPM)
- H4C11: (cell type enhanced, 23.1 nCPM)
- H4C16: (cell type enhanced, 69.2 nCPM)
- H4C2: (cell type enhanced, 11.5 nCPM)
- H4C4 (H4 clustered histone 4): (group enriched, 23.1 nCPM)
- HAP1: (cell type enhanced, 138.3 nCPM)
- HCK: (cell type enhanced, 979.9 nCPM)
- HEPACAM2: (cell type enhanced, 334.3 nCPM)
- HEPH: (cell type enhanced, 138.3 nCPM)
- HES6: (cell type enhanced, 170.2 nCPM)
- HIP1R: (cell type enhanced, 311.3 nCPM)
- HIPK4: (cell type enhanced, 40.5 nCPM)
- HMGB1P1: (group enriched, 126.8 nCPM)
- HMX2: (cell type enriched, 34.6 nCPM)
- HMX3: (cell type enriched, 34.6 nCPM)
- HNF4A: (cell type enhanced, 355.8 nCPM)
- HNF4G: (cell type enhanced, 375.1 nCPM)
- HOMER1: (cell type enhanced, 595.7 nCPM)
- HOXA1: (cell type enriched, 46.1 nCPM)
- HOXA13: (cell type enhanced, 23.1 nCPM)
- HOXA2: (cell type enhanced, 11.5 nCPM)
- HOXA3: (cell type enhanced, 57.6 nCPM)
- HOXA5: (cell type enhanced, 4.3 nCPM)
- HOXB6: (cell type enhanced, 23.1 nCPM)
- HOXB9: (cell type enhanced, 11.5 nCPM)
- HOXC10: (cell type enhanced, 1.7 nCPM)
- HOXC13: (cell type enhanced, 9.5 nCPM)
- HOXC8: (cell type enhanced, 1.7 nCPM)
- HPGDS: (group enriched, 1175.9 nCPM)
- HRAS: (cell type enhanced, 81.8 nCPM)
- HTN1: (group enriched, 8485.7 nCPM)
- HTN3: (group enriched, 29550.3 nCPM)
- HTR3C: (cell type enriched, 184.5 nCPM)
- HTR3E: (cell type enriched, 438.1 nCPM)
- HTR4: (cell type enhanced, 170.2 nCPM)
- IGFBP2: (cell type enhanced, 1705.8 nCPM)
- IGFBP5: (cell type enhanced, 4066.0 nCPM)
- IGFL3: (cell type enhanced, 4.8 nCPM)
- IGLV9-49: (group enriched, 11.5 nCPM)
- IGSF21: (group enriched, 196.0 nCPM)
- IGSF3 (immunoglobulin superfamily member 3): (cell type enhanced, 207.5 nCPM)
- IKBKG: (cell type enhanced, 23.1 nCPM)
- IL17B: (cell type enhanced, 33.6 nCPM)
- IL17RB: (cell type enriched, 657.1 nCPM)
- IL17RD: (cell type enhanced, 59.4 nCPM)
- IL22RA1: (group enriched, 58.0 nCPM)
- IL27RA: (cell type enhanced, 11.5 nCPM)
- IL31RA: (cell type enhanced, 14.4 nCPM)
- IL33: (cell type enhanced, 127.2 nCPM)
- IMPDH2: (cell type enhanced, 139.2 nCPM)
- INMT: (cell type enhanced, 11.5 nCPM)
- INSM2: (cell type enhanced, 2.6 nCPM)
- IQCM: (cell type enhanced, 92.2 nCPM)
- IRAG2 (inositol 1,4,5-triphosphate receptor associated 2): (cell type enriched, 2686.1 nCPM)
- IRF9: (cell type enhanced, 11.5 nCPM)
- IRGQ: (cell type enhanced, 11.5 nCPM)
- IRX1: (group enriched, 111.1 nCPM)
- IRX2: (cell type enhanced, 216.1 nCPM)
- IRX4: (cell type enhanced, 45.6 nCPM)
- IRX5 (iroquois homeobox 5): (cell type enhanced, 92.1 nCPM)
- ISM1: (cell type enhanced, 160.2 nCPM)
- ISX: (cell type enhanced, 11.5 nCPM)
- ITGA6 (integrin subunit alpha 6): (cell type enhanced, 947.5 nCPM)
- ITLN2: (cell type enriched, 1902.8 nCPM)
- ITPRID1: (cell type enriched, 1913.7 nCPM)
- JAG2: (cell type enhanced, 73.2 nCPM)
- JCAD: (cell type enhanced, 108.0 nCPM)
- KCNAB1 (potassium voltage-gated channel subfamily A regulatory beta subunit 1): (cell type enhanced, 28.8 nCPM)
- KCNMB1: (cell type enhanced, 166.2 nCPM)
- KCNQ4 (potassium voltage-gated channel subfamily Q member 4): (cell type enhanced, 80.7 nCPM)
- KCNV1: (cell type enhanced, 7.7 nCPM)
- KDM4A: (group enriched, 11.5 nCPM)
- KHDC1: (cell type enhanced, 64.8 nCPM)
- KIF19: (cell type enhanced, 34.8 nCPM)
- KIFC1: (cell type enhanced, 15.5 nCPM)
- KLK14: (cell type enhanced, 11.5 nCPM)
- KLK5: (cell type enhanced, 103.3 nCPM)
- KREMEN2: (group enriched, 46.1 nCPM)
- KRT17: (cell type enhanced, 4203.0 nCPM)
- KRT18: (cell type enhanced, 3827.4 nCPM)
- KRT222 (keratin 222): (cell type enhanced, 2.4 nCPM)
- KRT81: (cell type enhanced, 223.0 nCPM)
- KRT9: (cell type enhanced, 7.7 nCPM)
- KRTAP19-3: (cell type enriched, 2.4 nCPM)
- KRTAP5-11: (cell type enhanced, 2.4 nCPM)
- L1TD1: (group enriched, 57.6 nCPM)
- LBH: (cell type enhanced, 370.3 nCPM)
- LGR5 (leucine rich repeat containing G protein-coupled receptor 5): (cell type enhanced, 228.2 nCPM)
- LIPG: (cell type enhanced, 161.4 nCPM)
- LMO3 (LIM domain only 3): (cell type enhanced, 412.8 nCPM)
- LOC128125816: (cell type enriched, 3.9 nCPM)
- LPA: (cell type enhanced, 26.4 nCPM)
- LPO: (cell type enhanced, 330.1 nCPM)
- LRCH4: (cell type enhanced, 23.1 nCPM)
- LRP3: (cell type enhanced, 25.0 nCPM)
- LRRC3B: (cell type enhanced, 112.8 nCPM)
- LRRC57: (cell type enhanced, 11.5 nCPM)
- LTBP2: (cell type enhanced, 181.7 nCPM)
- LYSET: (cell type enhanced, 2.4 nCPM)
- MAFIP: (cell type enhanced, 4.8 nCPM)
- MALRD1: (cell type enhanced, 924.3 nCPM)
- MAMDC4: (cell type enhanced, 23.1 nCPM)
- MARCKSL1: (cell type enhanced, 1026.0 nCPM)
- MATK: (group enriched, 495.7 nCPM)
- MC5R: (group enriched, 4.8 nCPM)
- MDC1: (cell type enhanced, 23.1 nCPM)
- MGAM2: (cell type enhanced, 34.6 nCPM)
- MIA: (cell type enhanced, 162.7 nCPM)
- MNX1: (cell type enhanced, 42.5 nCPM)
- MOXD1: (cell type enhanced, 130.5 nCPM)
- MRGPRX3 (MAS related GPR family member X3): (cell type enhanced, 5.8 nCPM)
- MSANTD3-TMEFF1: (cell type enhanced, 11.5 nCPM)
- MTARC1: (cell type enhanced, 11.5 nCPM)
- MUC3A: (cell type enhanced, 127.6 nCPM)
- MUC7: (group enriched, 1775.1 nCPM)
- MYH4: (cell type enhanced, 11.5 nCPM)
- MYL7: (group enriched, 82.7 nCPM)
- MYL9: (cell type enhanced, 2811.5 nCPM)
- MYLK: (group enriched, 2281.9 nCPM)
- MYO15B (myosin XVB): (cell type enhanced, 368.9 nCPM)
- MYO7B: (cell type enhanced, 253.6 nCPM)
- NALF2: (cell type enhanced, 11.5 nCPM)
- NCMAP: (cell type enriched, 645.6 nCPM)
- NELL1: (cell type enhanced, 314.4 nCPM)
- NES (nestin): (cell type enhanced, 83.5 nCPM)
- NEURL1B: (cell type enhanced, 103.8 nCPM)
- NEUROG2: (group enriched, 6.0 nCPM)
- NFATC1: (cell type enhanced, 287.8 nCPM)
- NHLH2: (cell type enhanced, 11.2 nCPM)
- NNAT (neuronatin): (cell type enhanced, 175.2 nCPM)
- NOTCH2NLA: (cell type enriched, 23.1 nCPM)
- NPIPB9: (cell type enhanced, 2.4 nCPM)
- NUSAP1: (cell type enhanced, 11.6 nCPM)
- OBP2B: (group enriched, 3.9 nCPM)
- ODAM: (cell type enhanced, 74.3 nCPM)
- OGDHL (oxoglutarate dehydrogenase L): (cell type enhanced, 161.4 nCPM)
- OGFOD2: (cell type enhanced, 11.5 nCPM)
- OLFM4: (cell type enhanced, 6605.5 nCPM)
- OR14A16: (group enriched, 11.5 nCPM)
- OR2V2: (cell type enriched, 2.4 nCPM)
- OR3A3: (cell type enhanced, 2.4 nCPM)
- OR5AU1: (cell type enhanced, 1.7 nCPM)
- OSR1: (cell type enhanced, 34.6 nCPM)
- OTC: (cell type enhanced, 46.4 nCPM)
- OTOGL: (cell type enhanced, 196.8 nCPM)
- OVOL3 (ovo like zinc finger 3): (cell type enhanced, 11.5 nCPM)
- OXTR: (cell type enriched, 577.8 nCPM)
- PAMR1: (cell type enhanced, 209.2 nCPM)
- PAOX (polyamine oxidase): (group enriched, 11.5 nCPM)
- PAQR4: (cell type enhanced, 92.2 nCPM)
- PAQR8: (cell type enhanced, 2.4 nCPM)
- PAX1: (cell type enriched, 72.0 nCPM)
- PBXIP1: (cell type enhanced, 415.0 nCPM)
- PCDHB3 (protocadherin beta 3): (cell type enhanced, 4.3 nCPM)
- PDE2A: (cell type enhanced, 103.8 nCPM)
- PDE4C: (cell type enhanced, 15.5 nCPM)
- PDGFA: (cell type enhanced, 381.5 nCPM)
- PDLIM4: (cell type enhanced, 428.8 nCPM)
- PHETA2: (cell type enhanced, 11.5 nCPM)
- PIGBOS1: (cell type enhanced, 23.1 nCPM)
- PIK3CG: (cell type enhanced, 564.9 nCPM)
- PIMREG (PICALM interacting mitotic regulator): (cell type enhanced, 11.6 nCPM)
- PKD1L3 (polycystin 1 like 3, transient receptor potential channel interacting): (group enriched, 85.1 nCPM)
- PLA2G2A: (cell type enriched, 12514.9 nCPM)
- PLCB2: (cell type enhanced, 172.9 nCPM)
- PLEKHG2: (cell type enhanced, 191.6 nCPM)
- PLEKHG7: (cell type enhanced, 196.0 nCPM)
- PNMA6A: (cell type enhanced, 23.1 nCPM)
- POSTN: (cell type enhanced, 424.5 nCPM)
- POTEI (POTE ankyrin domain family member I): (group enriched, 11.5 nCPM)
- POU2AF2: (group enriched, 219.0 nCPM)
- POU2F3: (cell type enriched, 737.8 nCPM)
- POU3F1 (POU class 3 homeobox 1): (cell type enhanced, 105.1 nCPM)
- POU5F2: (cell type enriched, 3.9 nCPM)
- PPM1N: (cell type enhanced, 72.3 nCPM)
- PPP1R14A: (cell type enhanced, 558.0 nCPM)
- PPP1R14D: (cell type enhanced, 61.9 nCPM)
- PPP2CA: (cell type enhanced, 11.5 nCPM)
- PRB1: (group enriched, 574.0 nCPM)
- PRB3: (group enriched, 4669.6 nCPM)
- PRB4: (group enriched, 2482.3 nCPM)
- PRH1: (cell type enhanced, 3566.1 nCPM)
- PRKCG: (cell type enhanced, 145.0 nCPM)
- PRPF31: (cell type enhanced, 34.6 nCPM)
- PRRG3: (cell type enhanced, 12.0 nCPM)
- PRX: (cell type enhanced, 50.8 nCPM)
- PSTPIP2 (proline-serine-threonine phosphatase interacting protein 2): (cell type enhanced, 1095.2 nCPM)
- PTCHD1: (cell type enhanced, 149.9 nCPM)
- PTGFRN: (cell type enhanced, 140.2 nCPM)
- PTGS1: (cell type enhanced, 795.4 nCPM)
- PTH: (cell type enhanced, 3.9 nCPM)
- PTPN18: (group enriched, 657.1 nCPM)
- PTPN6: (cell type enhanced, 403.5 nCPM)
- PTPRH: (cell type enhanced, 61.9 nCPM)
- PTPRT (protein tyrosine phosphatase receptor type T): (cell type enhanced, 991.4 nCPM)
- PYDC1: (cell type enhanced, 2.6 nCPM)
- QTRT1: (cell type enhanced, 255.2 nCPM)
- R3HDML: (cell type enhanced, 11.6 nCPM)
- RAB26: (cell type enhanced, 247.5 nCPM)
- RAB6D: (cell type enhanced, 3.9 nCPM)
- RASSF6: (cell type enhanced, 1014.5 nCPM)
- RDH5: (cell type enhanced, 7.7 nCPM)
- REG3A: (group enriched, 26495.6 nCPM)
- RELL2: (cell type enhanced, 34.6 nCPM)
- RGL2: (cell type enhanced, 23.1 nCPM)
- RGMB: (cell type enhanced, 286.2 nCPM)
- RGS13: (group enriched, 587.9 nCPM)
- RHNO1: (cell type enhanced, 3.9 nCPM)
- RPL17-C18orf32: (cell type enhanced, 11.5 nCPM)
- RTL1: (cell type enhanced, 21.6 nCPM)
- RUMY2: (cell type enhanced, 11.5 nCPM)
- RUMY3: (cell type enhanced, 7.7 nCPM)
- S100A5: (cell type enhanced, 3.9 nCPM)
- SATB2: (cell type enhanced, 403.5 nCPM)
- SCARA3: (cell type enhanced, 136.8 nCPM)
- SCRIB: (cell type enhanced, 34.6 nCPM)
- SEMA3E: (cell type enhanced, 148.8 nCPM)
- SEMA4A: (cell type enhanced, 858.6 nCPM)
- SEMA7A: (group enriched, 11.5 nCPM)
- SFRP1: (cell type enhanced, 654.4 nCPM)
- SGCZ: (group enriched, 1324.9 nCPM)
- SH2D6: (cell type enriched, 2709.1 nCPM)
- SH2D7: (group enriched, 1003.0 nCPM)
- SHB: (cell type enhanced, 23.1 nCPM)
- SHISA2: (cell type enhanced, 43.2 nCPM)
- SHROOM2: (cell type enhanced, 138.3 nCPM)
- SIX1: (cell type enhanced, 134.4 nCPM)
- SIX2: (cell type enhanced, 19.2 nCPM)
- SLC12A2: (cell type enhanced, 1001.7 nCPM)
- SLC13A5: (cell type enhanced, 97.6 nCPM)
- SLC14A1: (cell type enhanced, 285.6 nCPM)
- SLC16A13: (cell type enhanced, 30.9 nCPM)
- SLC25A34: (group enriched, 23.1 nCPM)
- SLC25A44: (cell type enhanced, 151.5 nCPM)
- SLC6A1: (group enriched, 372.0 nCPM)
- SLC6A18: (group enriched, 3.9 nCPM)
- SLC7A3: (cell type enhanced, 19.2 nCPM)
- SLC9A9: (cell type enhanced, 1572.1 nCPM)
- SMOC2: (cell type enhanced, 611.0 nCPM)
- SNRNP27: (cell type enhanced, 161.4 nCPM)
- SNX15: (cell type enhanced, 7.7 nCPM)
- SOAT2: (cell type enhanced, 7.2 nCPM)
- SOX10: (group enriched, 56.8 nCPM)
- SOX11: (cell type enhanced, 10.3 nCPM)
- SPDYE10: (cell type enhanced, 23.1 nCPM)
- SPIB: (group enriched, 230.6 nCPM)
- SPTLC2: (cell type enhanced, 830.0 nCPM)
- SPTSSA: (group enriched, 11.5 nCPM)
- SRCAP: (cell type enhanced, 23.1 nCPM)
- STATH: (group enriched, 15709.2 nCPM)
- STEAP1B: (cell type enhanced, 626.5 nCPM)
- SURF6: (cell type enhanced, 11.6 nCPM)
- SYCE1L: (cell type enhanced, 112.2 nCPM)
- SYNM: (cell type enhanced, 485.7 nCPM)
- SYT8 (synaptotagmin 8): (cell type enhanced, 201.5 nCPM)
- TAC4: (cell type enhanced, 23.1 nCPM)
- TACR2: (cell type enhanced, 11.5 nCPM)
- TAGLN: (group enriched, 8847.7 nCPM)
- TAMALIN: (cell type enhanced, 472.7 nCPM)
- TAS1R2: (group enriched, 3.9 nCPM)
- TAS1R3: (group enriched, 149.9 nCPM)
- TCEAL7: (cell type enhanced, 55.1 nCPM)
- TCF19: (cell type enhanced, 3.9 nCPM)
- TEPSIN: (cell type enhanced, 46.1 nCPM)
- TERT: (cell type enhanced, 3.9 nCPM)
- TEX261: (cell type enriched, 11.5 nCPM)
- TFAP2C: (cell type enhanced, 149.0 nCPM)
- TGFB1I1: (cell type enhanced, 279.9 nCPM)
- TGM6: (cell type enriched, 11.5 nCPM)
- THSD8: (cell type enriched, 93.9 nCPM)
- THY1: (cell type enhanced, 210.1 nCPM)
- TIA1: (cell type enhanced, 34.6 nCPM)
- TLDC2: (cell type enhanced, 69.2 nCPM)
- TLR9 (toll like receptor 9): (cell type enriched, 23.1 nCPM)
- TMEM102: (cell type enhanced, 3.9 nCPM)
- TMEM114: (cell type enhanced, 3.9 nCPM)
- TMEM178A: (cell type enhanced, 94.7 nCPM)
- TMEM198: (cell type enhanced, 46.1 nCPM)
- TMEM204 (transmembrane protein 204): (cell type enhanced, 74.4 nCPM)
- TMEM221: (group enriched, 33.6 nCPM)
- TMEM237: (cell type enhanced, 102.5 nCPM)
- TMEM63A: (cell type enhanced, 311.3 nCPM)
- TMEM74B: (cell type enhanced, 46.1 nCPM)
- TMEM81: (group enriched, 7.7 nCPM)
- TMPRSS5: (cell type enhanced, 29.4 nCPM)
- TMPRSS9: (cell type enhanced, 54.2 nCPM)
- TMSB15C: (cell type enriched, 2.4 nCPM)
- TNC: (cell type enhanced, 386.4 nCPM)
- TNS4: (cell type enhanced, 289.1 nCPM)
- TONSL (tonsoku like, DNA repair protein): (cell type enhanced, 11.5 nCPM)
- TP53AIP1: (group enriched, 76.6 nCPM)
- TPM1: (cell type enhanced, 3061.2 nCPM)
- TPM2: (group enriched, 4190.9 nCPM)
- TRAV17 (T cell receptor alpha variable 17): (group enriched, 2.4 nCPM)
- TREH: (cell type enhanced, 184.5 nCPM)
- TRIL: (cell type enhanced, 22.4 nCPM)
- TRIM60: (cell type enhanced, 11.5 nCPM)
- TRPM5 (transient receptor potential cation channel subfamily M member 5): (cell type enriched, 1256.6 nCPM)
- TSPAN11: (cell type enhanced, 34.6 nCPM)
- TSPAN8: (cell type enhanced, 1492.8 nCPM)
- TUBB2B: (cell type enhanced, 193.7 nCPM)
- ULBP3: (cell type enhanced, 11.5 nCPM)
- URAD: (cell type enhanced, 46.4 nCPM)
- USH1C: (cell type enhanced, 196.0 nCPM)
- USP31: (cell type enhanced, 249.1 nCPM)
- VAMP1: (cell type enhanced, 34.6 nCPM)
- VANGL2: (cell type enhanced, 34.6 nCPM)
- VAV1 (vav guanine nucleotide exchange factor 1): (cell type enhanced, 242.1 nCPM)
- VIL1: (cell type enhanced, 149.9 nCPM)
- VRTN: (cell type enhanced, 11.5 nCPM)
- WDR77: (cell type enhanced, 23.1 nCPM)
- WDR97 (WD repeat domain 97): (cell type enhanced, 11.6 nCPM)
- WFIKKN1: (cell type enhanced, 9.6 nCPM)
- WNT8B: (cell type enhanced, 2.4 nCPM)
- XKR9: (group enriched, 11.5 nCPM)
- XPR1: (cell type enhanced, 817.6 nCPM)
- ZBED2: (cell type enhanced, 40.8 nCPM)
- ZGPAT: (cell type enhanced, 11.5 nCPM)
- ZKSCAN3: (cell type enhanced, 34.6 nCPM)
- ZKSCAN8P1: (cell type enhanced, 11.5 nCPM)
- ZMAT4: (cell type enhanced, 230.6 nCPM)
- ZNF184: (cell type enhanced, 34.6 nCPM)
- ZNF200: (cell type enhanced, 34.6 nCPM)
- ZNF205 (zinc finger protein 205): (cell type enhanced, 46.1 nCPM)
- ZNF280B: (group enriched, 12.0 nCPM)
- ZNF283: (cell type enhanced, 57.6 nCPM)
- ZNF286A: (cell type enhanced, 2.4 nCPM)
- ZNF311 (zinc finger protein 311): (cell type enhanced, 3.9 nCPM)
- ZNF343: (cell type enhanced, 11.5 nCPM)
- ZNF506: (cell type enhanced, 23.1 nCPM)
- ZNF572: (cell type enhanced, 11.5 nCPM)
- ZNF580: (cell type enhanced, 11.5 nCPM)
- ZNF585A: (cell type enhanced, 11.5 nCPM)
- ZNF585B: (cell type enhanced, 11.5 nCPM)
- ZNF587B: (cell type enhanced, 4.8 nCPM)
- ZNF605: (cell type enhanced, 11.5 nCPM)
- ZNF607: (group enriched, 11.5 nCPM)
- ZNF646: (cell type enhanced, 34.6 nCPM)
- ZNF670: (group enriched, 3.9 nCPM)
- ZNF816: (cell type enhanced, 7.2 nCPM)
- ZNF837: (cell type enhanced, 23.1 nCPM)
- ZNF841: (cell type enhanced, 11.5 nCPM)
- ZSCAN26: (cell type enhanced, 2.4 nCPM)
- ZSCAN4: (cell type enhanced, 2.4 nCPM)

Gene class: Elevated expression in Secretory gland support (cell type group)
